Organism: Homo sapiens
Source: miEAA, NPInter mature

microRNAs (1):
hsa-miR-106a-3p

microRNA set: LL0XNC01-157D4.1
